Compound: agmatine
Species: Homo sapiens
Database: DSigDB
Evidence: text mining of abstracts

Genes named with it (10):
- TNF (tumor necrosis factor): PMID 23123442, 24620385, 24620385, 22292183, 24406719, 23989863
- CASP3 (caspase 3): PMID 20184876, 20735257, 21993016, 21843531, 23487582, 24769303
- SLC25A20 (solute carrier family 25 member 20): PMID 22737487, 20572157, 21777660, 22387109, 22387109, 22024160
- AZIN1 (antizyme inhibitor 1): PMID 23835176, 22934767, 21893093, 22796489, 20184876, 23349763
- LDHA (lactate dehydrogenase A): PMID 20735257, 20445950, 23123442, 20730478, 24393128
- ISYNA1 (inositol-3-phosphate synthase 1): PMID 24831360, 23123442, 20553994, 21145312, 21145312, 20493779
- RHO (rhodopsin): PMID 23348566, 19782071, 20042649, 22331138, 20445950, 22406310
- SLC25A21 (solute carrier family 25 member 21): PMID 21404211, 21901471, 23499950, 21762220, 20832688, 24648395
- ATP8A2 (ATPase phospholipid transporting 8A2): PMID 22544250, 22002223, 20139989, 22363663, 22102245, 22002222
- SLC43A2 (solute carrier family 43 member 2): PMID 23177982, 23768406, 20610400, 24448798, 24699373
